Organism: Homo sapiens
Source: Enrichr library Rummagene kinases
Set type: gene sets mined from supplementary tables of open-access papers
Resource: https://rummagene.com/

Genes (72):
AAGAB, ACYP1, ADCY9, AMPH, ATG7, B3GLCT, BOLA1, CACNA2D2, CALU, CAPG, CDH13, CDK18, CISD1, CNNM2, CNTN5, CSDC2, CTNND1, CZIB, DCAF6, DCC, DEPTOR, DNAJC10, DNM3, EFR3A, EMB,
EPHB2, FAIM2, FARP1, FASTKD5, FHIP2B, FLOT2, GPX1, GSS, ICA1L, KCTD10, LMBRD1, LMTK1, LYRM9, MADD, MMAB, NDUFAF2, NEK4, NUDCD1, ORC4, P2RX7, PACSIN3, PANK2, PANK4, PDIA3, PML,
POR, PRKCA, RAB27B, RBBP9, RGS6, SGTB, SH3GL1, SHMT1, SLC25A12, SLC30A9, SLC7A8, SPRYD4, STX4, TAOK3, TECPR1, TGOLN2, TKT, TMEM106B, TMEM160, TMEM25, TMEM33, UBE3B

Gene list: PMC9219149-12916 2022 2408 MOESM1 ESM.docx-4-Table S5 The PWAS Of Neuroticism Integrating The Neuroticism GWAS N 390 278 With ROS MAP Human Brain Proteomic And Genetic Data N 376 Using FUSION ROS1
Study: PMC9219149
